Phenotype: decreased cellular ATP level
Species: Mus musculus
Database: Mouse Genome Informatics, Mammalian Phenotype annotations of single-gene genotypes
Description: reduced concentration of the major energy source adenosine triphosphate inside cells
Identifier: MP:0014246
Synonyms: reduced cellular ATP level
Parent terms: is a abnormal cellular ATP level
Child terms with annotated genes: decreased platelet ATP level (10)

Genes whose perturbation gives this phenotype (6):
- Mrpl44 (mitochondrial ribosomal protein L44): Mrpl44<em1(IMPC)J>/Mrpl44<em1(IMPC)J> PMID:32376682
- Mrpl3 (mitochondrial ribosomal protein L3): Mrpl3<em1(IMPC)J>/Mrpl3<em1(IMPC)J> PMID:32376682
- Mrpl22 (mitochondrial ribosomal protein L22): Mrpl22<tm1b(KOMP)Mbp>/Mrpl22<tm1b(KOMP)Mbp> PMID:32376682
- Mrps22 (mitochondrial ribosomal protein S22): Mrps22<tm1.1(KOMP)Vlcg>/Mrps22<tm1.1(KOMP)Vlcg> PMID:32376682
- Mrps18c (mitochondrial ribosomal protein S18C): Mrps18c<tm1.1(KOMP)Vlcg>/Mrps18c<tm1.1(KOMP)Vlcg> PMID:32376682
- Tmem225 (transmembrane protein 225): Tmem225<em1Jliu>/Tmem225<em1Jliu> PMID:38246484

Further genes annotated to more specific terms (10):
Bloc1s5, Rab27a, Ap3b1, Mpig6b, Bloc1s4, Lyst, Hps1, Bloc1s6, Hps3, Hps5
